retinitis pigmentosa 23
Homo sapiens, GenCC gene-disease validity submissions

Identifier: MONDO:0010320

Genes (1):
- OFD1 (OFD1 centriole and centriolar satellite protein): strong (x-linked, Labcorp Genetics (formerly Invitae)) PMID:10892847 PMID:22619378; strong (x-linked, G2P)
